Organism: Homo sapiens
Source: miEAA, miRTarBase mature

microRNAs (26):
hsa-miR-1224-3p, hsa-miR-1260a, hsa-miR-1260b, hsa-miR-1306-5p, hsa-miR-150-5p, hsa-miR-2116-3p, hsa-miR-30a-5p, hsa-miR-30b-5p, hsa-miR-30c-5p, hsa-miR-30d-5p, hsa-miR-30e-5p, hsa-miR-3145-5p, hsa-miR-4284, hsa-miR-4437, hsa-miR-4495, hsa-miR-4713-5p, hsa-miR-4777-3p, hsa-miR-497-3p, hsa-miR-508-5p, hsa-miR-5088-3p, hsa-miR-5089-3p, hsa-miR-532-3p, hsa-miR-629-3p, hsa-miR-6867-3p, hsa-miR-6892-3p,
hsa-miR-7108-3p

microRNA set: SKIDA1
